sperm recruitment variant
Caenorhabditis elegans, WormBase phenotype annotations

Any variation in the mechanism by which sperm find their correct target destinations (spermatheca).

Identifier: WBPhenotype:0001823
Parent terms: is a oocyte physiology variant

Genes whose perturbation gives this phenotype (10):
- daf-1 (Cell surface receptor daf-1): (RNAi) WBPaper00045282
- daf-4 (Cell surface receptor daf-4;Serine/threonine-protein kinase receptor;receptor protein serine/threonine kinase): (RNAi) WBPaper00045282
- fat-2 (Delta(12) fatty acid desaturase fat-2;Fatty acid desaturase): (allele) WBPaper00028527
- fat-3 (Delta(6)-fatty-acid desaturase fat-3;Fatty acid desaturase domain-containing protein): (allele) WBPaper00028527
- fem-3 (Sex-determination protein fem-3): (allele) WBPaper00028527
- gld-1 (Female germline-specific tumor suppressor gld-1): (allele) WBPaper00028527
- glp-4 (Valine--tRNA ligase): (allele) WBPaper00028527
- mog-5 (putative pre-mRNA-splicing factor ATP-dependent RNA helicase mog-5): (allele) WBPaper00028527
- pezo-1 (Piezo-type mechanosensitive ion channel component 1): (allele) WBPaper00059759
- rme-2 (EGF-like domain-containing protein): (allele) WBPaper00028527
